# ZBTB7A

Organism: Homo sapiens
Source: Enrichr library Enrichr Submissions TF-Gene Coocurrence
Set type: genes that most often occur with a transcription factor in gene lists submitted by users
Resource: http://amp.pharm.mssm.edu/Enrichr

Genes (299):
ABR, ACTB, ACTN1, ACTN4, AFF1, AGO2, AGRN, AHDC1, AHNAK, ALDOA, ANK1, ANKRD11, ANXA2, APP, ARHGDIA, ARHGEF2, ARID1A, ARID3A, ARID5B, ATF3, ATF4, ATP1A1, ATP2A2, ATXN1, AURKB,
BAIAP2, BAZ2A, BCL2L1, BCL3, BCL6, BCL9L, BCR, BHLHE40, BRD2, BRD4, BTG2, CACNA1A, CBX4, CCND1, CCND2, CD44, CDKN1A, CEBPB, CEBPD, CELSR1, CHD3, CHD4, CHD6, CHD7, CIC,
CIRBP, CITED2, CMIP, CREBBP, CSNK1G2, CTDSP2, CUX1, CXXC5, DAB2IP, DDIT4, DDR2, DLC1, DLGAP4, DNPEP, DOT1L, DPYSL2, DUSP1, DUSP6, EEF2, EFHD2, EFNA2, EGR1, EHD1, EP300, EPAS1,
EPHA2, ERF, ETS1, ETS2, FASN, FEM1C, FLNB, FOS, FOSL2, FOXK1, FOXO1, FOXO3, FOXP1, FSCN1, FTH1, FURIN, GADD45B, GDF15, GNAI2, GNAS, GPI, GRN, GSE1, HDAC4, HDGF,
HES1, HHAT, HIF1A, HIPK2, HIVEP2, HMGA1, HNRNPU, HOOK1, HOOK2, HSP90AA1, HSP90AB1, HSPA8, HSPB1, HSPG2, ID1, ID2, ID3, IER2, IER5, IGF1R, INF2, IQSEC1, IRF1, IRF2BP2, IRF2BPL,
IRS2, ITM2C, JARID2, JUN, JUNB, JUND, JUP, KDM2A, KDM6B, KHSRP, KLF10, KLF13, KLF16, KLF2, KLF3, KLF4, KLF6, KLF9, KMT2A, KMT2B, LARP1, LASP1, LDLR, LIMA1, LMNA,
LRIG1, LRP1, LRRFIP1, MAFK, MALAT1, MARCKS, MARK2, MAX, MAZ, MBNL1, MCL1, MEF2D, MELTF, MIDN, MINK1, MKNK2, MLF2, MLLT6, MNT, MRPS12, MRTFA, MXI1, MYC, MYH9, MYO18A,
MYO1C, NACC2, NAPSA, NCOA3, NCOR2, NDRG1, NFAT5, NFATC1, NFE2L1, NFE2L2, NFIA, NFIB, NFIC, NFIX, NFKBIA, NIBAN2, NOTCH1, NR2F2, NR3C1, NR4A1, PABPC1, PCBP1, PDPK1, PER1, PIEZO1,
PIGU, PIK3R1, PIM3, PIP5K1C, PITRM1, PKM, PKN1, PLEC, PLXNB2, PML, POLR1G, POLR2A, PPARD, PPP1R9B, PRG2, PRKCSH, PRNP, PRR12, PRRC2A, PRRC2B, PSAP, PTBP1, PTMA, PTP4A3, PXDN,
RAI1, RARA, RCC2, RERE, RHOB, RORA, RREB1, RTN4, RUNX1, RXRA, SBNO2, SDC4, SEMA4B, SGK1, SH3PXD2A, SLC2A1, SLC38A2, SLC7A5, SMAD3, SMAD7, SMARCA2, SMARCA4, SMIM29, SOCS3, SOX4,
SOX9, SP1, SP3, SPEN, SPTBN1, SQSTM1, SRCAP, SREBF1, SREBF2, SRRM2, STAT1, STAT3, STK11, TCF3, TCF4, TCF7L2, THRA, TINAGL1, TLE3, TLE5, TNRC18, TNRC6B, TOB2, TRAF3, TRIB1,
TRIM8, TSC22D1, TTYH3, TXNIP, UBC, UBTF, ULK1, VEGFA, VIM, WASF2, WNK1, YBX1, YWHAG, YWHAZ, YY1, ZBTB7B, ZC3H4, ZFHX3, ZFP36, ZFP36L1, ZFP36L2, ZMIZ1, ZMYND8, ZYX
